Organism: Homo sapiens
Source: MSigDB 2026.2.Hs, GO molecular function

Members (417):
RAD54L, HSP90AA2P, IFIH1, DHX29, KIF2A, ACTA2, DDX56, ATP11B, DDX41, CLPB, TCP1, KIF28P, CARNS1, ABCC3, ERCC6L, EIF4A1, MLH1, PSMC4, DDX24, RAD54B, TWNK, IGHMBP2, MSH2, KIF25, VPS4B,
ATP11C, RAD54L2, DDX21, KIF23, ATP2B2, MCM5, ATP2C1, ENTPD8, HLTF, SMC1A, DDX28, ASCC3, LONP1, ATP6V1A, DDX47, AK6, ERCC3, ACTB, SMC5, ABCA7, PSMC2, HSP90AB1, FIGNL2, ACTC1, PMS2P5,
CHD3, MCM8, RAD50, NLRP10, FIGNL1, SMC4, ZRANB3, PMS2, KIFC1, ABCB9, HFM1, ERCC6, MDN1, RFC4, KIF17, TRAP1, ATP5PO, DDX42, TAP2, AFG2A, MORC3, DHX35, MYO5A, ATP2A3, EIF4A2,
KIF21A, MYH8, DDX6, HSPA7, SWSAP1, SUPV3L1, GET3, RTEL1, LONP2, RECQL5, DDX46, DDX39B, KIF6, OLA1, ATP2B3, DDX19B, XRCC6, ATP8A2, SPAST, DDX11, ATP2C2, ATF7IP, MYO3A, RNF213, BCS1L,
PMS2P1, ATP13A2, TOR1B, SPG7, CHTF18, CCT8, DHX40, SMARCAD1, KIF22, HSP90B2P, HYOU1, DDX52, DDX3X, MCM7, CHD9, ACTA1, KIF2C, HELLS, NAV2, ABCC1, ABCF3, ABCC5, RIOK1, ATP8B2, DDX19A,
PFN2, HELZ, DDX5, XRCC5, HSPA6, PSMC6, RIGI, DDX18, ABCC8, DHX32, ATP4A, BLM, SHOC1, SMARCA5, KIF7, ATP5F1A, MCM9, KIF14, KIF13A, KIF21B, ABCF2, DDX31, ATP6V1H, HSPA8, ATP13A3,
ATP13A1, ABCD4, VWA8, MORC4, AQR, ABCA4, ATAD1, ATP8B1, ABCD2, MCM3, DHX9, KIF20B, SMC1B, DHX34, KIF1B, DDX23, DDX39A, KIF18B, CCT2, HSPA5, IDE, MYH4, ABCB11, CHD5, ABCA8,
KIF1A, ABCA12, ATRX, AFG1L, VPS4A, ABCA10, ATAD3B, ATAD2B, RFC5, SMARCAL1, SMARCA2, NLRP1, CHD1, NAV3, FANCM, ATP1A2, MYO9B, ALPL, SKIC2, ERCC2, KATNA1, CCT7, CHD1L, HSP90AA5P, TRIP13,
PMS1, MTREX, ABCB5, HSPD1, ATP10A, DHX38, RUVBL1, DDX10, SETX, DRC11L, DDX53, TDRD12, DDX1, PEX6, RECQL, CHD8, INO80, DDX20, KIF13B, ABCG2, KIF3A, MCM6, HSP90B1, TOR4A, ABCA5,
CCT6A, PIF1, MOV10, ATP1A1, ABCD1, DDX25, KIF18A, TTF2, DDX51, DDX55, DDX54, DHX57, ABCG1, WRN, DHX8, COQ8B, ABCA9, KIF9, ENTPD1, DDX3Y, AFG2B, DDX60, HSP90AA4P, DHX33, HSP90AB2P,
VCP, ATP10B, RUVBL2, ATP2B1, HSPA2, ABCD3, HSPA13, DDX49, ATP8B4, MCM4, HELQ, DHX36, DHX16, ATP12A, RFC2, ATP8A1, SMC2, ATP7B, PMS2P6, DDX4, ABCC11, CHD6, CHD4, UPF1, ACTG2,
ATP9B, HSPA14, ABCC6, KIF27, KIF5C, ABCG4, RECQL4, ENTPD3, RHOT2, HSPA4L, PSMC5, SMC3, PMS2P3, CHD7, TOR3A, KIF16B, DNA2, ATP9A, ATP8B3, MORC2, KIF1C, MYO19, ATP13A5, ABCA1, RHOBTB3,
CCT6B, SNRNP200, KIF19, ACTG1, AFG3L2, KATNAL2, NTPCR, CCT5, ABCA3, CCT4, ATP7A, HSPA1L, POLQ, HSP90AB3P, ABCB10, HSPA1A, SRCAP, ATP5F1C, ATP2A2, CHD2, CCT3, KIF3C, SMCHD1, HSPA1B, FBH1,
TOR2A, HSP90AA1, ABCC9, DDX43, ABCA2, ABCG8, ATP1A4, CLPX, ABCF1, KATNAL1, ABCB7, RHOT1, SMARCA4, KIF15, EIF4A3, MYH3, DDX17, DHX37, ATP1A3, DHX15, RAD51, KIF12, BRIP1, ATP13A4, ABCA13,
YTHDC2, NLRP3, PEX1, DDX60L, TAP1, ABCB4, NSF, ABCB6, KIF5A, DHX58, YME1L1, NVL, ATP2A1, ATAD3A, ABCE1, HSPA4, DDX50, SMARCA1, MOV10L1, HSPH1, TOR1A, HELZ2, SMPDL3A, TDRD9, DRC11,
MLH3, KIFC2, ENTPD2, RFC1, ATP10D, ATP11A, SLFN11, PSMC3, ABCB1, ABCB8, WRNIP1, ABCC4, DDX27, ABCC12, ABCC10, ATAD3C, MCM2, DDX59, G3BP1, BTAF1, ACIN1, ZGRF1, FIGN, ORC1, ABCC2,
KIF5B, HSP90AB4P, KIF20A, PSMC1, HELB, ABCA6, ATAD5, ATAD2, DHX30, ATP2B4, KIF2B, HSPA9, MYO1E, KIF3B, CFTR, C10orf88, ABCG5

Gene list: GOMF_ATP_HYDROLYSIS_ACTIVITY
ATP hydrolysis activity
Exact source: GO:0016887
